Organism: Mus musculus
Source: Enrichr library Allen Brain Atlas
Set type: genes expressed above or below the brain average in a brain structure
Resource: http://www.brain-map.org/

Up-regulated or higher (301):
Grp, A1cf, Aacs, Aasdh, Abca8b, Dcc, Abhd11, Ackr5, Adam7, Adcy6, Adcy8, Adgra3, Adgrg2, Akirin1, Aldh18a1, Alox15, Arid4b, Arl11, Arsb, Arx, Astl, Atg10, Atp10a, Barx2, Bcat2,
Bend7, Birc2, Bmal2, Bmp4, Bnip3l, Btla, C10ORF76, C16ORF92, C16ORF96, C1ORF116, C4ORF26, C4ORF33, C6ORF141, CALML5, Cavin2, Cbln4, Cbx3, Ccdc148, Ccdc39, Ccn2, Cd2bp2, Cd300lb, Cd44, Cdc25b, Cdca2,
Cdh2, Cdh20, Cdrt4, Cenpt, Cep55, Cetn2, Cfap52, Chchd6, Chek1, Chrd, Ckap2, Cldn1, Cldn9, Cmbl, Cnga2, Cobll1, Cpt1c, Cr1l, Crnkl1, Csf3r, Ctdp1, Cyp8b1, Dbt, Dct, Dgkk,
Dmwd, Dnajb12, Dr1, Dsc3, Dsg2, E2f4, Edar, Eeig1, Efl1, Efna1, Entpd1, Entr1, Epha3, Eps8l3, Ess2, Ets1, Exosc2, Exosc6, Exph5, Fam124a, Fam149b, Fbf1, Fbrs, Fbxl6, Fem1a,
Fgf2, Fgr, Fn1, Fstl3, Ftsj3, Gabpb2, Gcc2, Gdf5, Glis1, Gmip, Gmpr2, Gosr1, Gpr61, Grm2, Grpr, Gstm2, Gtf2h4, H13, Haus8, Hc, Hic1, Hif1a, Hnrnpul2, Hook2, Hsd17b6,
Hsd3b1, Hsd3b7, Htr1a, Il1rapl2, Il2rg, Irgc, Jag2, Junb, KIAA0101, Klf5, L2hgdh, Larp1, Lhfpl1, Lhx2, Lima1, Llgl2, Lman2l, Lpcat3, Lrwd1, Maco1, Macrod2, Mapk14, Mdc1, Mdfic, Mdk,
Mdp1, Med12, Megf8, Hgf, Metrnl, Mkln1, Mmadhc, Mob1a, Mpdu1, Mrpl37, Mrps31, Mtfp1, Mucl3, Myct1, Myh14, Naa15, Ncoa2, Noazfp, Nppc, Nr4a2, Ntf3, Ntsr1, Nudt14, Ocrl, Os9,
Otol1, P2ry6, Parp14, Patz1, Pcdhb14, Pde11a, Pgm2, Pias4, Pigw, PIH1D3, Pik3ap1, Pim2, Pitx2, Plch1, Plin2, Plxdc2, Ccn3, Podnl1, Polq, Pou2af3, Ppm1m, Ppp1r15b, Ppp4r3b, Prdm10, Prkcz,
Prlhr, Prpf38a, Prpf39, Psmc3, Ptcra, Pth2r, Ptpn6, Ptrh2, Ptx3, Pxmp2, Rab43, Rbm6, Rgs18, Rgs3, Rhbdf1, Riok3, Rnft2, Rph3al, Rpl3l, Rsf1, Rspo2, Rxfp1, Rxrb, Saa1, Samd4b,
Samd7, Sec16a, Sec22a, Sema3c, Senp8, Sh3bp1, Shmt1, Siglece, Siglecg, Sinhcaf, Six1, Slamf1, Slc17a4, Slc26a2, Slc35a4, Slc38a7, Slc52a2, Snx5, Sox6, Sp7, Spink5, Sprr1a, Spry1, Sptlc1, Srp14,
Sstr1, Stx11, Taf9, Tceal5, Tek, Terf1, Tfpt, Tgfb3, Thap2, Thoc3, Thra, Tmc6, Tmem100, Tmem245, Tmem247, Tmem38a, Tmem44, Tmlhe, Tnfaip8l3, Topors, Trim24, Trim56, Trpc5, Trps1, Trpv6,
Tut1, Ube2q1, Ubiad1, Ubl4b, Uimc1, Uncx, Usp10, Vamp4, Vsig8, Wdsub1, Wwtr1, Xcl1, Xpo7, Xrcc6, Yju2, Yme1l1, Ypel1, Zbtb10, Zc3h14, Zfp593, Zfp64, ZNF226, ZNF395, ZNF449, ZNF648,
Zxdc

Down-regulated or lower (300):
Abhd4, Acbd3, Actr5, Acyp2, Adamts10, Adamts5, Adgre5, Ahr, Alms1, Ankfn1, Antkmt, Anxa1, Apeh, Arhgap36, Arhgef1, Arhgef40, Arrdc5, Asb1, Asb9, Aspa, Atp1b3, Atpsckmt, Avil, B3galt5, Bcl2l1,
Bmx, Bpnt2, C11ORF65, C14ORF119, C14ORF166, C16ORF52, C16ORF78, C20ORF196, C2ORF54, C2ORF82, C3ORF20, C6ORF118, C9ORF135, C9ORF69, Cacna1c, Ccl11, Cd82, Cdc37l1, Cdkn3, Cdr2, Cep43, Cfh, Chat, Chpf, Chrna3,
Clcf1, Clcnka, Cldn12, Clec14a, Clic4, Col11a1, Col11a2, Col15a1, Cpsf1, Cpt1a, Csrp1, Csrp2, Gip, Ctnnal1, Ctrl, Cyp27a1, Dclre1b, Dcp1b, Ddc, Ddr1, Ddx19b, Ddx28, Ddx52, Dhrs13, Dlec1,
Dnmt3b, Drd2, Dtd1, Dync1h1, Dynlt2b, Eef2kmt, Efhc2, Egr4, En1, Enpep, Enpp4, Ermp1, Esrrg, FAM127A, Fam169a, Fam3b, Fastkd3, Fchsd1, Fkbp9, Foxd4, Foxh1, Foxj1, Frs3, Fxyd4, Gabrg1,
Gk2, Glb1l, Glp1r, Glra1, Glyat, Gmnn, Gnb3, Golgb1, Gp2, Gpx1, Greb1, Gsx1, H3c8, Hacl1, Hadhb, Hcn3, Hpn, Hydin, Ier3ip1, Immt, Iqcj, Iscu, Isl1, Itgal, Itgb1,
Itm2a, Jak3, Kcne3, Kcnj10, Kcnk16, Kif13a, Kif17, Klf15, Klf7, Klhl1, Klk6, Krtdap, Lims2, Lin7c, Lingo4, Lipa, Lonp2, Lpin1, Lrp2bp, Lrrc20, Lrrtm2, Lsamp, Ltbp3, Lzic, Ebf3,
Mei4, Mmel1, Mobp, Mrps15, Msi1, Mst1, Musk, Myl12b, Myo1d, Nbr1, Ncoa4, Ndufa1, Nenf, Ninj2, Nog, Nol7, Nova1, Npepl1, Nphs1, Nrip2, Nt5c3, Odad1, Opalin, Or13g1, Or2ag1,
Or2b11, Or52h1, Or5ar1, Or6f1, Or6s1, Otp, Padi2, Pank2, Pappa, Pappa2, Parvb, Pbx3, Pcdh11x, Pcdhb2, Pdcd1, Pdhb, Pdyn, Per3, Pfdn5, Pfn3, Phactr4, Pik3cg, Pink1, Pkn2, Pknox1,
Plaat1, Plcb4, Plcd4, Pld5, Plekhg6, Plin4, Plod1, Plp2, Pnma3, Pnp, Ppp1r27, Ppp4r1, Prc1, Prdx5, Prom1, Prpsap2, Psat1, Psmg2, Pstpip2, Ptgfr, Ptx4, Rab11a, Rab31, Rag2, Rarres2,
Rbm27, Rcan2, Recql5, REG1B, Rnd2, Rnf103, Rpl14, Rrm2b, Rspo1, Sat1, Scg2, Scn4b, Scrn2, Scrt2, Septin4, Shox2, Sigirr, SIGLEC8, Slc17a6, Slc1a7, Slc25a13, Slc25a34, Slc27a4, Slc35a3, Slc4a9,
Slc7a10, Slc8a3, Snrnp48, Spag7, Spesp1, Stag2, Sufu, Sv2c, Syde1, Tbx2, Tchp, Tdrd1, Teddm1a, Tmbim1, Tmc7, Tmco1, Tmem47, Tmx3, Tpcn2, Tpo, Trmu, Trnt1, Tspan7, Tsr2, Ttyh2,
Txndc8, Txnip, Ube2z, Ubxn2a, Uck2, Ufc1, Ugt8a, Usp39, Uts2, Vat1, Vcl, Vwf, Wdfy4, Zbtb49, Zc4h2, Zfhx4, Zfp276, Zfp579, Zfp608, ZNF205, ZNF251, Znrf4, Zpbp, Zscan12, Zswim5

Set: layer 3 of ERCx
